# queuosine import across plasma membrane

Organism: Schizosaccharomyces pombe
Source: Gene Ontology annotations
Aspect: biological process
Evidence codes: IEA electronic annotation

The directed movement of queuosine from outside of a cell, across the plasma membrane and into the cytosol.

Genes annotated directly (1):
- SPOM_SPCC320.08 (transporter): involved in, IEA

Identifier: GO:0160287
Parent terms: is a import across plasma membrane; is a nucleoside transmembrane transport
